# taste bud formation

Organism: Danio rerio
Source: Gene Ontology annotations
Aspect: biological process
Evidence codes: IMP mutant phenotype

The developmental process pertaining to the initial formation of the taste bud from unspecified parts. The taste bud is a specialized area of the tongue that contains taste receptors.

Genes annotated directly (3):
- mib1 (MIB E3 ubiquitin protein ligase 1): acts upstream of or within, IMP PMID:21791527
- fgf8a (fibroblast growth factor 8a): acts upstream of or within, IMP PMID:21791527
- ascl1a (achaete-scute family bHLH transcription factor 1a): acts upstream of or within, IMP PMID:21791527

Identifier: GO:0061195
Parent terms: is a anatomical structure formation involved in morphogenesis; part of taste bud morphogenesis
